CORTICAL ACTIN CYTOSKELETON
Homo sapiens, Enrichr library COMPARTMENTS Curated 2025

Set type: proteins located in a subcellular compartment
Resource: https://compartments.jensenlab.org/Search

Genes (50):
- ACTN1 (actinin alpha 1)
- ACTN2 (actinin alpha 2)
- ACTN3 (actinin alpha 3)
- ACTN4 (actinin alpha 4)
- ANLN (anillin, actin binding protein)
- CAPN2 (calpain 2)
- CIB2 (calcium and integrin binding family member 2)
- COBL (cordon-bleu WH2 repeat protein)
- CORO1A (coronin 1A)
- COTL1 (coactosin like F-actin binding protein 1)
- DLC1 (DLC1 Rho GTPase activating protein)
- EEF1A1 (eukaryotic translation elongation factor 1 alpha 1)
- EPB41L2 (erythrocyte membrane protein band 4.1 like 2)
- GMFB (glia maturation factor beta)
- GMFG (glia maturation factor gamma)
- GSN (gelsolin)
- GYS2 (glycogen synthase 2)
- HIP1 (huntingtin interacting protein 1)
- HIP1R (huntingtin interacting protein 1 related)
- KNCN (kinocilin)
- LANCL2 (LanC like glutathione S-transferase 2)
- LASP1 (LIM and SH3 protein 1)
- LLGL1 (LLGL scribble cell polarity complex component 1)
- LLGL2 (LLGL scribble cell polarity complex component 2)
- MAEA (macrophage erythroblast attacher, E3 ubiquitin ligase)
- MLPH (melanophilin)
- MYADM (myeloid associated differentiation marker)
- MYH9 (myosin heavy chain 9)
- MYO1A (myosin IA)
- MYRIP (myosin VIIA and Rab interacting protein)
- PIEZO1 (piezo type mechanosensitive ion channel component 1 (Er blood group))
- PIEZO2 (piezo type mechanosensitive ion channel component 2)
- PLEKHH2 (pleckstrin homology, MyTH4 and FERM domain containing H2)
- RDX (radixin)
- RTKN (rhotekin)
- SHROOM1 (shroom family member 1)
- SHROOM3 (shroom family member 3)
- SHROOM4 (shroom family member 4)
- SLC2A1 (solute carrier family 2 member 1)
- SPTA1 (spectrin alpha, erythrocytic 1)
- SPTAN1 (spectrin alpha, non-erythrocytic 1)
- SPTB (spectrin beta, erythrocytic)
- SPTBN1 (spectrin beta, non-erythrocytic 1)
- SPTBN2 (spectrin beta, non-erythrocytic 2)
- SPTBN4 (spectrin beta, non-erythrocytic 4)
- SPTBN5 (spectrin beta, non-erythrocytic 5)
- TMC2 (transmembrane channel like 2)
- TRPV4 (transient receptor potential cation channel subfamily V member 4)
- VCL (vinculin)
- WDR1 (WD repeat domain 1)
